Gene list: snRNA transcription
Species: Homo sapiens
Database: Harmonizome dataset GO Biological Process Annotations 2023
Description: The synthesis of small nuclear RNA (snRNA) from a DNA template. (Gene Ontology, GO_0009301)
Link: http://amigo.geneontology.org/amigo/term/GO_0009301
Set type: biological process
Association: gene-biological process associations from curated gene annotations
Measurement: association by literature curation

Genes (13):
CDK7, ELL, ELL2, ELL3, ICE1, ICE2, RPAP2, SNAPC1, SNAPC3, SNAPC4, SNAPC5, USPL1, ZC3H8
